GO term: regulation of cell cycle process
Species: Xenopus tropicalis
Database: Gene Ontology annotations
Description: Any process that modulates a cellular process that is involved in the progression of biochemical and morphological phases and events that occur in a cell during successive cell replication or nuclear replication events.
Identifier: GO:0010564
Parent terms: is a regulation of cell cycle
Regulates: regulates cell cycle process
Child terms with annotated genes: regulation of sister chromatid cohesion (2); regulation of mitotic nuclear division (34); negative regulation of cell cycle process (86); regulation of cytokinesis (18); regulation of cytokinetic process (1); regulation of nuclear cell cycle DNA replication (2); regulation of meiotic nuclear division (6); regulation of centrosome cycle (15); regulation of chromosome segregation (34); regulation of attachment of spindle microtubules to kinetochore (3); regulation of G0 to G1 transition (1); positive regulation of cell cycle process (38); regulation of spindle organization (11); regulation of cell cycle phase transition (129); regulation of centriole elongation (2)
Aspect: biological process
Evidence codes: IBA biological aspect of ancestor; IEA electronic annotation; ISS sequence or structural similarity

Genes annotated directly (3):
- e4f1 (E4F transcription factor 1): acts upstream of or within, IEA
- wapl (WAPL cohesin release factor): acts upstream of or within, IEA
- dcun1d3 (DCN1, defective in cullin neddylation 1, domain containing 3): acts upstream of or within, ISS

Genes annotated directly: involved in, IBA (4):
- ankk1 (ankyrin repeat and kinase domain containing 1)
- insm1 (insulinoma associated 1)
- insm2 (insulinoma-associated 2)
- usp44 (ubiquitin specific peptidase 44)

Further genes annotated to more specific terms (191):
wdr62, bora, rcc1, cdk5rap2, rmi2, kntc1, becn1, cdt1, cdc27, cdkn2c, cdc25c, gpr132, sack1d, cdc14b, tex14, rrm1, nbn, stk35l, cdk16, wdr76, fbxo31, cdc25a, mad2l1, fsd1, topbp1,
nek10, plk3, mus81, plk5, rpgr, entr1, fbxo43, cenpf, rad1, haspin, hormad1, rock2, eme2, tpr, znf207, igf2, rb1, mad2l1bp, atrip, tp53bp1, spice1, ticrr, cep295, bub3, herc1,
lcmt1, cdc7, hus1, anapc7, LOC100488442, dtl, znf830, alms1, babam1, nek6, LOC116406464, pkmyt1, cdc14a, anapc1, aurkb, dot1l, ripply2, plk1, mtbp, brca1, timeless, atxn10, cdc23, npm1, orc1,
anapc4, zwilch, donson, cdca2, cspp1, mdc1, zfyve19, rad9b, chek1, atm, pagr1, nme6, c7h10orf90, eif2ak4, ect2, rab11fip4l, plk4, rpa2, cul3, dyrk3, cdk14, zw10, rae1, senp6, klhl22,
ccne2, cdkn2d, anapc11, etaa1, rad9a, nat9, XB5832479, mad1l1, cenpe, kank2, uimc1, ccnd1, aurka, btc, eme1, rbl2, cdk1, cul9, ttk, cdk15, spdl1, zfp36l2, axin2, miip, abraxas1,
knstrn, myo16, dbf4, spag5, chfr, klhl13, dbf4b, cep120, igf3, cdc16, aven, wee2, psme1, fbxo5, ppp2r2d, chek2, tipin, usp28, cdc6, cdkn1a, cdk5, wee1, saxo6, ppp1r35, rhno1,
pin1, ankrd53, cdk18, rab11fip3, atr, anapc2, cdkn2b, birc6, babam2, anapc15, bub1, ccnf, rbl1, ccne1, psme3, brcc3, wac, psme2, rad17, tpx2, fancd2, mki67, clspn, stra8, map9,
ccndx, cdc25b, trip13, mre11, anapc5, rab11fip4, ccp110, ndc80, tgfa, rcc2, bub1b, map10, cep131, nabp2, cep76, cdk2ap2
